Organism: Drosophila melanogaster
Source: Gene Ontology annotations
Aspect: biological process
Evidence codes: IMP mutant phenotype

Genes annotated directly (1):
- Wdr81 (WD repeat domain 81): involved in, IMP PMID:28969387

Further genes annotated to more specific terms (26):
ida, mir-10404-4, Rae1, Abi, fzr, ci, twe, Invadolysin, APC7, mir-10404-5, N, bru1, Su(H), Cdc23, mir-10404-1, stg, sgg, lmgA, CycE, Cdc16, vih, mir-10404-2, Myb, Lis-1, mir-10404-3,
CycD

GO term: positive regulation of mitotic cell cycle phase transition
Any process that activates or increases the frequency, rate or extent of mitotic cell cycle phase transition.
Identifier: GO:1901992
Synonyms: up regulation of mitotic cell cycle phase transition; up-regulation of mitotic cell cycle phase transition; upregulation of mitotic cell cycle phase transition
Parent terms: is a positive regulation of mitotic cell cycle; is a positive regulation of cell cycle phase transition; is a regulation of mitotic cell cycle phase transition
Regulates: positively regulates mitotic cell cycle phase transition
Child terms with annotated genes: positive regulation of G2/M transition of mitotic cell cycle (4); positive regulation of exit from mitosis (2); positive regulation of mitotic metaphase/anaphase transition (9); positive regulation of G1/S transition of mitotic cell cycle (11)
